Organism: Homo sapiens
Source: singleCellBase
Tissue: Skin

Markers, PMID 31930613 (1):
RGS5

Cell type: Pc, Skin
Papers: Deciphering the functional heterogeneity of skin fibroblasts using single-cell RNA sequencing
